Congenital Absence Of Hand
Homo sapiens, Harmonizome dataset DisGeNET Gene-Disease Associations

Link: https://www.disgenet.org/browser/0/1/0/C0265594
Set type: disease
Association: gene-disease associations curated from genetic association studies
Measurement: genetic association by data aggregation from genome-wide association and other genetic association studies

Genes (18):
PLXND1, EOGT, TBX3, SEM1, DLX5, EPS15L1, BTRC, DLL4, ARHGAP31, RBPJ, REV3L, TP63, WNT10B, LMBR1, DOCK6, DLX6, IKBKG, NOTCH1
